# malate dehydrogenase activity

Organism: Candida parapsilosis CDC317
Source: Gene Ontology annotations
Aspect: molecular function
Evidence codes: IEA electronic annotation

Catalysis of the reversible conversion of pyruvate or oxaloacetate to malate.

Genes annotated directly (3):
- LEU4 (2-isopropylmalate synthase): enables, IEA
- MDH1 (malate dehydrogenase): enables, IEA
- MDH1-1 (malate dehydrogenase): enables, IEA

Further genes annotated to more specific terms (1):
- MAE1 (malate dehydrogenase (oxaloacetate-decarboxylating))

Identifier: GO:0016615
Parent terms: is a oxidoreductase activity, acting on CH-OH group of donors
Child terms with annotated genes: malic enzyme activity (1)
